# Acetoacetic acid

Organism: Homo sapiens
Source: Harmonizome dataset HMDB Metabolites of Enzymes
Set type: metabolite
Association: protein-metabolite associations by manual literature curation
Measurement: association by literature curation

A 3-oxo monocarboxylic acid that is butyric acid bearing a 3-oxo substituent. (Chemical Entities of Biological Interest Ontology, CHEBI_15344)

Genes (10):
- OXCT1 (3-oxoacid CoA-transferase 1)
- BDH1 (3-hydroxybutyrate dehydrogenase 1)
- AACS (acetoacetyl-CoA synthetase)
- ADHFE1 (alcohol dehydrogenase iron containing 1)
- HMGCLL1 (3-hydroxy-3-methylglutaryl-CoA lyase like 1)
- ALDH2 (aldehyde dehydrogenase 2 family member)
- OXCT2 (3-oxoacid CoA-transferase 2)
- FAH (fumarylacetoacetate hydrolase)
- HMGCL (3-hydroxy-3-methylglutaryl-CoA lyase)
- BDH2 (3-hydroxybutyrate dehydrogenase 2)

Link: http://www.hmdb.ca/metabolites/HMDB00060
